Organism: Homo sapiens
Source: miEAA, NPInter precursor

microRNAs (2):
hsa-mir-320a, hsa-mir-98

microRNA set: RP11-247L20.4
